Set: GOBP_MITOCHONDRIAL_TRANSPORT
Species: Mus musculus
Database: MSigDB 2026.2.Mm, GO biological process
Description: mitochondrial transport
Exact source: GO:0006839

Members (81):
Kif5b, Crym, Slc25a46, Tomm20, Mtx2, Slc25a38, Timm23, Mpc2, Slc25a10, Mtch1, Vdac3, Aifm1, Timm17b, Timm29, Tomm34, Timm17a, Gfer, Pam16, Ucp2, Prkn, Ucp3, Flvcr1, Slc25a29, Slc25a40, Grpel1,
Sfxn4, Tomm22, Abcb10, Sfxn5, Timm21, Chchd4, Slc25a39, Sfxn3, Vps35, Trmt10b, Tomm40l, Grpel2, Gm4984, AU015836, Hspa4, Dnlz, Tomm40, Timm10, Timm50, Nptx1, Col6a1, Hspd1, Slc25a2, Gm45799, Romo1,
Slc25a20, Cpt2, Tomm70a, Tomm7, Slc25a15, Tmem14c, Tomm20l, Dnajc19, Samm50, Slc25a24, Timm22, Timm13, Agk, Mpc1, Hsp90aa1, Sfxn1, Timm8a1, Ccs, Mtch2, Ndufa13, Ucp1, Vdac1, Timm9, Timm44, Htt,
Dnajc15, Cpt1b, Psen1, Sfxn2, Pink1, Vdac2
